# secretion

Organism: Homo sapiens
Source: Harmonizome dataset GO Biological Process Annotations 2023
Set type: biological process
Association: gene-biological process associations from curated gene annotations
Measurement: association by literature curation

Material that is secreted as a result of the activity of a gland; this activity may range from separating a specific substance of the blood to the elaboration of a new chemical substance. (BRENDA Tissue and Enzyme Source Ontology, BTO_0002979)

Genes (13):
- RIMS1 (regulating synaptic membrane exocytosis 1)
- NPR1 (natriuretic peptide receptor 1)
- TPD52 (tumor protein D52)
- VIP (vasoactive intestinal peptide)
- FBLN5 (fibulin 5)
- SLC22A16 (solute carrier family 22 member 16)
- UNC13D (unc-13 homolog D)
- SLC22A2 (solute carrier family 22 member 2)
- GUCA1B (guanylate cyclase activator 1B)
- NPPB (natriuretic peptide B)
- DRD3 (dopamine receptor D3)
- PRKCI (protein kinase C iota)
- ABCB11 (ATP binding cassette subfamily B member 11)

Link: http://amigo.geneontology.org/amigo/term/GO_0046903
